Organism: Mus musculus
Source: Alliance of Genome Resources disease annotations
Evidence codes: IEA electronic annotation

Associated genes (46):
- Mmp1a (matrix metallopeptidase 1a (interstitial collagenase)): implicated via orthology, IEA based on MMP1 (Hsa)
- Mapk1 (mitogen-activated protein kinase 1): implicated via orthology, IEA based on Mapk1 (Rno) | marker via orthology, IEA based on Mapk1 (Rno)
- Ece1 (endothelin converting enzyme 1): marker via orthology, IEA based on Ece1 (Rno)
- Gpr21 (G protein-coupled receptor 21): implicated via orthology, IEA based on DopEcR (Dme)
- Erbb4 (erb-b2 receptor tyrosine kinase 4): implicated via orthology, IEA based on Egfr (Dme)
- Ace (angiotensin I converting enzyme): marker via orthology, IEA based on ACE (Hsa) | implicated via orthology, IEA based on Ace (Rno)
- Tlr2 (toll-like receptor 2): implicated via orthology, IEA based on Tlr2 (Rno)
- Kras (Kras proto-oncogene, GTPase): implicated via orthology, IEA based on Kras (Rno)
- Tgfb1 (transforming growth factor, beta 1): implicated via orthology, IEA based on Tgfb1 (Rno) | marker via orthology, IEA based on Tgfb1 (Rno)
- Erbb2 (erb-b2 receptor tyrosine kinase 2): implicated via orthology, IEA based on Egfr (Dme)
- Eng (endoglin): implicated via orthology, IEA based on Eng (Rno)
- Clu (clusterin): implicated via orthology, IEA based on Clu (Rno)
- Ppargc1a (peroxisome proliferative activated receptor, gamma, coactivator 1 alpha): marker via orthology, IEA based on Ppargc1a (Rno)
- Xdh (xanthine dehydrogenase): implicated via orthology, IEA based on Xdh (Rno)
- Cyp2j9 (cytochrome P450, family 2, subfamily j, polypeptide 9): implicated via orthology, IEA based on CYP2J2 (Hsa)
- Cygb (cytoglobin): implicated via orthology, IEA based on Cygb (Rno)
- Epo (erythropoietin): implicated via orthology, IEA based on EPO (Hsa)
- Crp (C-reactive protein, pentraxin-related): implicated via orthology, IEA based on CRP (Hsa)
- Lepr (leptin receptor): implicated via orthology, IEA based on Lepr (Rno)
- Cybb (cytochrome b-245, beta polypeptide): marker via orthology, IEA based on CYBB (Hsa), Cybb (Rno)
- Cyp2j7 (cytochrome P450, family 2, subfamily j, polypeptide 7): implicated via orthology, IEA based on CYP2J2 (Hsa)
- Cyp2j13 (cytochrome P450, family 2, subfamily j, polypeptide 13): implicated via orthology, IEA based on CYP2J2 (Hsa)
- Egfr (epidermal growth factor receptor): implicated via orthology, IEA based on Egfr (Dme)
- Tgfbi (transforming growth factor, beta induced): marker via orthology, IEA based on Tgfbi (Rno)
- Cyp2j6 (cytochrome P450, family 2, subfamily j, polypeptide 6): implicated via orthology, IEA based on CYP2J2 (Hsa)
- Ifng (interferon gamma): implicated via orthology, IEA based on Ifng (Rno)
- Ager (advanced glycosylation end product-specific receptor): implicated via orthology, IEA based on Ager (Rno) | marker via orthology, IEA based on AGER (Hsa)
- Cyp2j5 (cytochrome P450, family 2, subfamily j, polypeptide 5): implicated via orthology, IEA based on CYP2J2 (Hsa)
- Cyp2j8 (cytochrome P450, family 2, subfamily j, polypeptide 8): implicated via orthology, IEA based on CYP2J2 (Hsa)
- Gclm (glutamate-cysteine ligase, modifier subunit): marker via orthology, IEA based on Gclm (Rno)
- Erbb3 (erb-b2 receptor tyrosine kinase 3): implicated via orthology, IEA based on Egfr (Dme)
- Gpr52 (G protein-coupled receptor 52): implicated via orthology, IEA based on DopEcR (Dme)
- Ncf2 (neutrophil cytosolic factor 2): implicated via orthology, IEA based on Ncf2 (Rno)
- Tlr4 (toll-like receptor 4): implicated via orthology, IEA based on Tlr4 (Rno)
- Resp18 (regulated endocrine-specific protein 18): implicated via orthology, IEA based on Resp18 (Rno)
- Gfer (growth factor, augmenter of liver regeneration): implicated via orthology, IEA based on GFER (Hsa)
- Adam17 (a disintegrin and metallopeptidase domain 17): marker via orthology, IEA based on ADAM17 (Hsa)
- Serpine1 (serine (or cysteine) peptidase inhibitor, clade E, member 1): implicated via orthology, IEA based on Serpine1 (Rno)
- Mmp9 (matrix metallopeptidase 9): marker via orthology, IEA based on Mmp9 (Rno)
- Ednra (endothelin receptor type A): marker via orthology, IEA based on Ednra (Rno)
- Mmp1b (matrix metallopeptidase 1b (interstitial collagenase)): implicated via orthology, IEA based on MMP1 (Hsa)
- Cyp2j12 (cytochrome P450, family 2, subfamily j, polypeptide 12): implicated via orthology, IEA based on CYP2J2 (Hsa)
- Col3a1 (collagen, type III, alpha 1): marker via orthology, IEA based on Col3a1 (Rno)
- Cyp2j11 (cytochrome P450, family 2, subfamily j, polypeptide 11): implicated via orthology, IEA based on CYP2J2 (Hsa)
- Ccl3 (C-C motif chemokine ligand 3): marker via orthology, IEA based on Ccl3 (Rno)
- Stat6 (signal transducer and activator of transcription 6): implicated via orthology, IEA based on Stat6 (Rno)

Further genes annotated to more specific terms (61):
Actn1, Actn2, Actn3, Actn4, Actr3, Agt, Agtr1a, Agtr2, Angpt2, Anln, Anxa5, Apoe, Apol10a, Apol10b, Apol11a, Apol11b, Apol7a, Apol7b, Apol7c, Apol7e, Apol8, Apol9a, Apol9b, Casp9, Cd2ap,
Cmas, Crb2, Hbegf, Hr, Hspb1, Il1b, Inf2, Lipc, Lpl, Mir193a, Mmp2, Myo1e, Myo9a, Nphs2, Nr3c1, Pax2, Pias1, Pla2g7, Plce1, Plekha7, Pparg, Ppp3ca, Ppp3cb, Rap1gap, Rgs2,
Rnls, Shc1, Shh, Spp1, Srgap1, Tmem63c, Tnfaip2, Trim8, Trpc6, Vldlr, Vwf

Disease: renal fibrosis
A kidney disease that is characterized by progressive detrimental connective tissue deposition of the kidney parenchyma leading to deterioration of renal function.
Identifier: DOID:0050855
Synonyms: kidney fibrosis
Parent terms: is a kidney disease; is a Fibrosis
Child terms with annotated genes: glomerulosclerosis (66)
